# Mazabraud syndrome

Organism: Homo sapiens
Source: Orphanet rare diseases and associated genes

Mazabraud syndrome is a rare primary bone dysplasia characterized by the association of fibrous dysplasia with intramuscular myxomas. Fibrous dysplasia (usually polyostotic, sometimes monostotic) occurs during the growth period and can be asymptomatic or can present with pain, skeletal deformities or fractures while intramuscular myxoma, associated with polyostotic fibrous dysplasia is usually multifocal, typically occuring in the vicinity of skeletal lesions, and presents in adulthood as a painless soft-tissue mass (most commonly in the thigh). Although it is a benign condition, local recurrences of myxomas after incomplete excision and malignant transformation of a fibrous dysplastic lesion into osteogenic sarcoma have been reported.

Associated genes (1):
- GNAS (GNAS complex locus): candidate gene tested, (not yet assessed) PMID:19287459 PMID:22609175

Identifier: ORPHA:57782
Parent terms: is a Primary bone dysplasia with disorganized development of skeletal components; is a Rare soft tissue tumor
